17-Hydroxyandrostane-3-glucuronide
Homo sapiens, Harmonizome dataset HMDB Metabolites of Enzymes

Link: http://www.hmdb.ca/metabolites/HMDB10359
Set type: metabolite
Association: protein-metabolite associations by manual literature curation
Measurement: association by literature curation

Genes (19):
- GUSB (glucuronidase beta)
- UGT1A1 (UDP glucuronosyltransferase family 1 member A1)
- UGT1A10 (UDP glucuronosyltransferase family 1 member A10)
- UGT1A3 (UDP glucuronosyltransferase family 1 member A3)
- UGT1A4 (UDP glucuronosyltransferase family 1 member A4)
- UGT1A5 (UDP glucuronosyltransferase family 1 member A5)
- UGT1A6 (UDP glucuronosyltransferase family 1 member A6)
- UGT1A7 (UDP glucuronosyltransferase family 1 member A7)
- UGT1A8 (UDP glucuronosyltransferase family 1 member A8)
- UGT1A9 (UDP glucuronosyltransferase family 1 member A9)
- UGT2A1 (UDP glucuronosyltransferase family 2 member A1 complex locus)
- UGT2A3 (UDP glucuronosyltransferase family 2 member A3)
- UGT2B10 (UDP glucuronosyltransferase family 2 member B10)
- UGT2B11 (UDP glucuronosyltransferase family 2 member B11)
- UGT2B15 (UDP glucuronosyltransferase family 2 member B15)
- UGT2B17 (UDP glucuronosyltransferase family 2 member B17)
- UGT2B28 (UDP glucuronosyltransferase family 2 member B28)
- UGT2B4 (UDP glucuronosyltransferase family 2 member B4)
- UGT2B7 (UDP glucuronosyltransferase family 2 member B7)
